Organism: Homo sapiens
Source: MSigDB 2026.2.Hs, GO biological process

Members (129):
AP1G1, ARID5A, AZGP1, B2M, BTK, CADM1, CD160, CD177, CD1A, CD1B, CD1C, CD1D, CD1E, CD226, CD55, CD7, CD81, CLCF1, CLEC7A, CLNK, CRTAM, CYRIB, DDX1, DDX21, DENND1B,
DHX36, F2RL1, FADD, FBXO38, FZD5, HLA-A, HLA-B, HLA-C, HLA-DRA, HLA-DRB1, HLA-DRB3, HLA-E, HLA-F, HLA-G, HLA-H, HMCES, HSPD1, IL12A, IL12B, IL12RB1, IL18, IL18R1, IL1B, IL1R1, IL21,
IL23A, IL23R, IL4, IL40, IL6, ITGAM, ITGB2, KIR2DL4, KIT, KLHL22, KLRC1, KLRC2, KLRC3, KLRC4, KLRC4-KLRK1, KLRD1, KLRK1, KMT5B, KMT5C, LAMP1, MAD2L2, MALT1, MAP3K7, MAVS, MLH1,
MR1, MSH2, NCR3, NECTIN2, NLRP3, NMU, NOD2, NOS2, PAXIP1, PIK3C3, PLCG2, PMS2, PRKAA1, PRKCZ, PVR, RAET1E, RAET1G, RAET1L, RASGRP1, RASGRP4, RIF1, RIGI, RSAD2, SCIMP, SECTM1,
SH2D1B, SHLD1, SHLD2, SHLD3, SLAMF1, SLAMF6, SLC22A13, SPI1, STAP1, STX4, STX7, TBX21, TFRC, TGFB1, TICAM1, TNFSF13, TNFSF4, TP53BP1, TRAF2, TRAF6, TREM2, TYROBP, ULBP1, ULBP2, ULBP3,
XCL1, YWHAG, ZBTB1, ZP3

Gene list: GOBP_POSITIVE_REGULATION_OF_LEUKOCYTE_MEDIATED_IMMUNITY
positive regulation of leukocyte mediated immunity
Exact source: GO:0002705
